# PMC10243915-uxad037 Suppl Supplementary Table S1B-Table s3b.pdf-8-ZNF25 ZNF25

Organism: Homo sapiens
Source: Enrichr library Rummagene transcription factors
Set type: gene sets mined from supplementary tables of open-access papers
Resource: https://rummagene.com/

Genes (39):
ASB1, HMGB2, GAS7, RHOT1, ZNF652, CAPN1, TAMALIN, COMMD3, TTLL12, EEA1, POLR1F, RFC3, IKZF1, TMEM135, APBB1, KBTBD8, PAQR3, EPHB3, DENND1B, AP1G1, SNX14, SMG9, TMEM256, ST3GAL3, CHD8,
IMMP1L, KATNBL1, UPB1, BTLA, GTF3C2, DCPH1, PRKAG2, PDCD6, BRWD3, EMG1, PET117, MT-ATP6, TAF1D, ATP6V1G1

Study: PMC10243915
